TUHR10TKB
Homo sapiens, Harmonizome dataset CCLE Cell Line Gene Mutation Profiles

A immortal human kidney-derived cell line cell that has the characteristics: Japanese renal carcinoma cells expressing HLA-A2402. Cell growth is slow. (Cell Line Ontology, CLO_0050896)

Set type: cell line
Association: gene-cell line associations by mutation of gene in cell line
Measurement: gene mutation by hybrid capture sequencing

Genes (80):
NR1H2, RABEP1, TGFB2, STK31, NPM1, CSPG4, VEGFC, PIK3C2G, CARD10, TRRAP, MMP2, TOP2A, PAX3, KLK7, NPR1, SRC, ITGAV, PIK3C2A, JUND, CLTCL1, PIK3C2B, LATS2, FLI1, NUP98, TP63,
CDK11B, GRIA3, DAPK1, WNK3, UBE3B, MTOR, AKAP12, FGFR3, LRRK1, VHL, FMN2, TMEM123, GUCY2C, HSP90B1, NOS3, PDK4, ILK, CNTRL, PTK7, ITGA5, TNFAIP3, PKN1, ATRX, TNN, TLK1,
MAML3, TRIM33, ETV1, PDGFRA, HDAC3, MTUS2, MAP3K14, ROBO2, RECQL4, ADGRG4, FN1, MAP3K20, CACNB2, NCAM1, AURKC, TET1, RPS6KL1, CEP43, ADAM28, DLL4, ERG, ITPR2, PRKG2, TTN, EPHA1,
PDE4DIP, NEK3, EPHA6, STRADA, ALPK1
